GO term: platelet-derived growth factor binding
Species: Gallus gallus
Database: Gene Ontology annotations
Description: Binding to platelet-derived growth factor.
Identifier: GO:0048407
Synonyms: PDGF binding
Parent terms: is a growth factor binding
Aspect: molecular function
Evidence codes: IBA biological aspect of ancestor; IEA electronic annotation

Genes annotated directly (2):
- PDGFRA (platelet-derived growth factor receptor, alpha polypeptide): enables, IBA
- PDGFRB (platelet derived growth factor receptor beta): enables, IBA; IEA

Genes annotated directly: enables, IEA (5):
COL6A1 COL4A1 COL1A2 COL5A1 COL1A1
